ZNF679 (Homo sapiens): relations recorded in curated interaction databases

ZNF679 interacts with KRTAP10-3 (BioGRID) [PMID 25416956]; KRTAP10-5 (IntAct/BioGRID) [PMID 25416956]; KRTAP10-6 (IntAct/BioGRID) [PMID 32296183]; LXN (IntAct/BioGRID) [PMID 32296183]; MDFI (IntAct/BioGRID/HPRD) [PMID 16189514, 32296183]; TP53 (IntAct/BioGRID) [PMID 27229929].